Gene set: SN12C
Species: Homo sapiens
Database: Enrichr library NCI-60 Cancer Cell Lines
Set type: genes highly expressed in a cancer cell line relative to other lines
Resource: http://biogps.org/downloads/

Genes (221):
ABL2 ADA2 ADORA2B AKAP10 AKIP1 ALAD AMFR ANO10 AOX1 APPL2 ARHGAP28 ARHGEF12 ASXL1 ATG7 ATP5MC2 ATPAF2 AXL B4GALT5 B9D1 BAIAP2 BNIP3 BRAP BTD BTN3A1 CAMK1
CARHSP1 CAV2 CAVIN1 CAVIN2 CD44 CDA CDC42EP3 CDKN1C CDKN2A CFLAR CGREF1 CHRDL1 CIAO2B CIDEA CLDN11 CLIC4 COG4 COMMD9 COPS3 CPLANE1 CREB3L1 CRELD1 CUL4B DALRD3 DAP
DHX38 DKK3 DNM1 DRG2 DYSF ECI2 ECM1 EDEM2 EFEMP1 EFHC1 EGFR EHD2 EHD3 EIF3F EIF6 ELP4 ENOX1 EPN2 ERBB3 ERBIN ETHE1 EVA1B FBLN2 FGD6 FGFBP1
FHOD1 FLII FLOT1 FOXN2 FZD2 GAS6 GID4 GPC1 HCFC1R1 HERC4 HOXB2 HOXB5 HPSE HSD17B14 HYI IFITM2 IFT140 IGFBP6 ITGA4 KCNMA1 KCTD20 KLF3 LEPROT LIMA1 LIMD1
LIPA LITAF LOC440434 LOC729580 LRRC42 MAEA MAGEA4 MAPK7 MATN2 MBNL2 MBOAT2 MED20 MED9 MEST MGMT MICU1 MPRIP MYO16 N4BP1 NAGPA NCOR1 NDUFAF3 NELFE NETO2 NF2
NFYB NME3 NMT2 NOL3 NPEPPS NPR1 NR2C1 NR2F2 NR3C1 OGFOD2 OR2S2 OSER1 OSGEPL1 OSMR OXTR PCDHB13 PCIF1 PDCL PDK1 PDK2 PEMT PFDN5 PINK1 PLAC8 PLAT
PLD1 PNPLA4 PPP4R1 PRKCA PRPS1 PRPSAP2 PRR5L PTPRF RARG RBL2 RBM7 RGS10 RIN3 RNPEP RRAS RUBCN SCAMP1 SDC4 SECTM1 SEMA4F SERPINB7 SLC16A7 SLC38A4 SLC4A1AP SLC5A3
SLITRK5 SNX17 SOCS5 SPOP SPTAN1 SPTLC1 SPTLC2 SRCAP SRGN ST6GALNAC4 STAC STAT3 STK25 STK4 STON1 STXBP6 SUCLG2 TBC1D5 TFAP2A TFPI THOC6 THSD4 TLE1 TMEM14B TMEM41B
TMEM43 TOP3A TOX4 TRADD TRIM58 TRIO TRNAU1AP TTC33 UAP1 UCP2 USP4 VCL WDR44 WDR70 ZFP37 ZFYVE9 ZNF185 ZNF287 ZNF614 ZNF816 ZSCAN26
